Organism: Homo sapiens
Source: ChEA3 tissue library, heart
Content: genes co-expressed with the factor in samples of this tissue

Co-expressed genes (300):
DYM, CUL3, SETSIP, ZDHHC21, MON2, BAZ2B, KCNJ2, CHML, SLC4A4, TRAPPC11, ZNF441, TRIM2, TCAF2, ZNF670-ZNF695, UEVLD, OMA1, HAUS3, CRBN, TASOR2, TTBK2, DOCK4, DIS3, MARCHF1, PROX1, CCDC117,
KIF11, ZBTB11, C18orf54, ZDHHC2, ZNF385D, KCNV1, SOX4, MORN3, MYO3A, ERO1B, MTREX, ACSL6, OR4A14P, BCL2L15, SLC11A1, HOXC10, GRIP1, HEATR4, XAGE5, MYL12AP1, RPL9P18, TMEM132E, TUBBP1, NAP1L6P, SLC30A4,
TOR1AIP2, RP11-553P9.1, IRS4, ZNF969P, WAS, LARP4, CH17-472G23.2, WASHC2FP, DTX2, TRMT5, ANAPC4, METTL16, SNRNP40, PLEKHA8, PDCD10, VRK1, ZNF274, MTND6P4, ITPR2, IQCB1, CENPL, PPP2R1B, TCOF1, ATXN1L, PDE8B,
AARS2, RNMT, MUC16, HNRNPA3P7, RP11-1109M24.13, EEF1DP4, RP11-894J14.5, PHF3, DAND5, GABRA2, HMG20A, GRAP2, RP11-321N4.5, MTFR2, GALNT6, HOXB4, PLA2G6, CMC2, GTF2I, KAT8, ELP2, EVI5, PAK6, STAT5A, METTL3,
MDN1, GCNT4, FDXR, RBM12B, C3orf38, DENND3, SHE, THAP7, KNG1, CLOCK, MAML1, CHAF1A, RRM1, H2AC11, ANKS6, CES3, SART3, COPS3, DMXL1, ENTR1, NLRX1, RPAP1, GJC1, IGF1R, ROBO1,
SPOP, DHX15, IGF2BP3, SPATS2, TAF1D, SBF2, RP11-22B10.3, GNL3, C1RL, SETD1B, RALGAPB, KYNU, RP11-351O1.4, EDDM3CP, SIPA1, EPPIN, POU5F2, DOCK5, PDAP1, PCDH9, ATM, ZEB1, ZNF672, CEP192, AC000367.1,
TAS2R30, CLDN20, MOB3A, RP11-1264N5.1, PPP1R9A, MYO9A, LRRTM3, LRRC53, FAAP20, AFF4, NCOA7, KIAA0825, TUBGCP6, RP11-311B14.1, CRYBG3, ADAM32, BIRC6, FBXO15, RP11-10L12.2, CHAC1, HIRA, IQCF3, RP11-108A14.2, IFNGR2, DGKH,
GPR137C, BLTP1, PM20D2, WDFY3, LPP, RPL12P24, FCRL5, RP11-474L11.5, NOPCHAP1, SPATA6L, CCDC144BP, TIGD1, ATAD2B, RP4-597J3.1, ANKRD36, SHOC1, VPS53, TMC2, AP1G2, CCDC122, SPINDOC, CDK4P1, IAH1, RP11-749H20.3, MTND5P10,
RP11-608O8.2, TRAPPC3L, DELEC1, AC006461.2, RANBP17, KLF12, RP11-93L14.1, P2RY1, RC3H2, KLRC1, AL023806.1, RP11-420K10.1, SERPINA10, ERVW-1, GPR18, LECT2, ADGRE5, NXNL2, RP11-123C21.2, AL133244.1, ZNF772, TBC1D32, ZNF493, AP004290.1, BNIP3P40,
HMGB1P41, DUTP7, CCDC30, ARHGAP5, LNPEP, INTU, ANKRD36C, ZNF704, TASOR, ZDHHC15, STK33, SYMPK, RP11-972L6.2, ERBB4, LRRTM2, MARK3, FPGT-TNNI3K, PNPT1P1, RALGAPA1P1, SLC60A2, TMEM107, SLC8A1, ZNF136, NDUFAF4P4, UQCC1,
SNRPGP18, AP000857.2, LHFPL5, CSRNP3, DMD, KLRD1, BDP1, CEP350, AC006994.1, TRPM7, MAPRE1, AC067940.1, ZNF90P1, PDSS1P1, SMG1P3, RP11-549L6.2, CCDC144A, AIMP1P1, AP004289.2, CSMD3, RBM4, PCM1, PSD3, XRCC2, REL,
LCLAT1, DESI1, PTAR1, RBM22P4, RP11-373N22.4, MMS22L, WDR26, HSPD1P11, FAM135A, GTF2F2P1, SYDE2, YTHDF2, ZNF91, GCSAML, RP11-536C10.3, ARL1, EFCAB6, PDE6A, SAMM50P1, RTTN, RP11-73E6.2, DPY19L1P1, USP47, TNRC6B, SLC9C1

Transcription factor: ZBTB37 (zinc finger and BTB domain containing 37)
